Organism: Homo sapiens
Source: miEAA, miRTarBase mature

microRNAs (2):
- hsa-miR-186-5p
- hsa-miR-24-3p

microRNA set: PUM3
